carotid artery thrombosis
Mus musculus, Rat Genome Database disease ontology annotations

Blood clot formation in any part of the CAROTID ARTERIES. This may produce CAROTID STENOSIS or occlusion of the vessel, leading to TRANSIENT ISCHEMIC ATTACK; CEREBRAL INFARCTION; or AMAUROSIS FUGAX.

Identifier: DOID:3410
Synonyms: carotid artery thromboses; Carotid Thrombosis; Common Carotid Artery Thrombosis; External Carotid Artery Thrombosis; internal carotid artery thrombosis
Parent terms: is a carotid artery disease; is a intracranial thrombosis
Evidence codes: IMP mutant phenotype; ISO sequence orthology

Genes annotated directly (10):
- Hmox1 (heme oxygenase 1): treatment, IMP PMID:23590132
- Itga2b (integrin alpha 2b): ISO from CTD PMID:1605806
- Gp1bb (glycoprotein Ib, beta polypeptide): IMP PMID:17095718
- Stxbp2 (syntaxin binding protein 2): ISO from CTD PMID:30696774
- Serpind1 (serine (or cysteine) peptidase inhibitor, clade D, member 1): ISO from CTD PMID:11805133
- Klkb1 (kallikrein B, plasma 1): ISO from CTD PMID:25339356
- F3 (coagulation factor III, tissue factor): ISO PMID:17969370
- Tlr2 (toll-like receptor 2): IMP PMID:28572286
- Thbd (thrombomodulin): ISO PMID:21885846
- Itgb3 (integrin beta 3): ISO from CTD PMID:1605806
